# muscular septum morphogenesis

Organism: Macaca mulatta
Source: Gene Ontology annotations
Aspect: biological process
Evidence codes: IEA electronic annotation

The process in which the muscular septum is generated and organized. The muscular septum is the lower part of the ventricular septum.

Genes annotated directly (1):
- HEY2 (hes related family bHLH transcription factor with YRPW motif 2): involved in, IEA

Identifier: GO:0003150
Parent terms: is a muscle tissue morphogenesis; part of ventricular septum morphogenesis
